GO term: (1->6)-beta-D-glucan biosynthetic process
Species: Saccharomyces cerevisiae S288C
Database: Gene Ontology annotations
Description: The chemical reactions and pathways resulting in the formation of (1->6)-beta-D-glucans.
Identifier: GO:0006078
Synonyms: 1,6-beta-glucan anabolism; 1,6-beta-glucan biosynthesis; 1,6-beta-glucan biosynthetic process; 1,6-beta-glucan formation; 1,6-beta-glucan synthesis; beta-1,6 glucan anabolism
Parent terms: is a (1->6)-beta-D-glucan metabolic process; is a beta-glucan biosynthetic process
Aspect: biological process
Evidence codes: IBA biological aspect of ancestor; IEA electronic annotation; IGI genetic interaction; IMP mutant phenotype

Genes annotated directly (7):
- BIG1 (Big1p): involved in, IGI with KRE5 PMID:12112232; IMP PMID:12112232
- KEG1 (Keg1p): involved in, IMP PMID:17893149
- KNH1 (Knh1p): involved in, IMP PMID:8810042; IEA; IBA
- KRE6 (beta-glucan synthesis-associated protein KRE6): involved in, IMP PMID:7929594; IBA; IEA
- KRE9 (Kre9p): involved in, IEA; IBA
- SKN1 (beta-glucan synthesis-associated protein SKN1): involved in, IMP PMID:7929594; IBA; IEA
- UGP1 (UTP glucose-1-phosphate uridylyltransferase): involved in, IMP PMID:17531808; IEA
